# Systemic Vasculitis

Organism: Rattus norvegicus
Source: Rat Genome Database disease ontology annotations
Evidence codes: ISO sequence orthology

A heterogeneous group of diseases characterized by inflammation and necrosis of the blood vessel walls.

Genes annotated directly (2):
- Csf3 (colony stimulating factor 3): ISO PMID:23087180
- Hmgb1 (high mobility group box 1): ISO from CTD PMID:23146691

Further genes annotated to more specific terms (35):
Ccl26, Ccr3, Ccr5, Cd163, Cd36, Cd40lg, Ctla4, Cx3cl1, Cx3cr1, Eln, F3, Fas, Fcar, Fgf2, Gdnf, Gfra1, Igf1, Il10, Il5, Itgam, Ltf, Mmp2, Mmp9, Mpo, Prtn3,
Ptpn22, Septin5, Stat3, Thbd, Tlr2, Tnf, Tnfrsf1a, Tnfrsf1b, Vegfa, Vtn

Identifier: DOID:9003199
Synonyms: SNV; Systemic necrotizing vasculitis; Systemic Vasculitides
Parent terms: is a vasculitis
Child terms with annotated genes: Anti-Neutrophil Cytoplasmic Antibody-Associated Vasculitis (32); polyarteritis nodosa (7)
